Organism: Macaca mulatta
Source: Gene Ontology annotations
Aspect: cellular component
Evidence codes: IEA electronic annotation

Genes annotated directly: part of, IEA (7):
LTBP1, LTBP2, LTBP3, LTBP4, TGFB1, TGFB2, TGFB3

GO term: transforming growth factor beta complex
A protein complex acting as ligand of the transforming growth factor beta receptor complex, typically a homodimer of any of the TFGbeta isoforms. The precursor of TGFbeta proteins is cleaved into mature TGFbeta and the latency-associated peptide (LAP), which remains non-covalently linked to mature TGFbeta rendering it inactive. TGFbeta is activated by dimerization and dissociation of the LAP.
Identifier: GO:0099126
Synonyms: TGF-beta complex; TGF-beta dimer; TGFB complex; TGFB dimer; TGFbeta complex; TGFbeta dimer
Parent terms: is a extracellular protein-containing complex
